Organism: Danio rerio
Source: Gene Ontology annotations
Aspect: molecular function
Evidence codes: IBA biological aspect of ancestor; IEA electronic annotation

Genes annotated directly (1):
- si:ch73-91k6.2 (si:ch73-91k6.2): enables, IEA; IBA

GO term: alpha-1,6-mannosylglycoprotein 2-beta-N-acetylglucosaminyltransferase activity
Catalysis of the reaction: UDP-N-acetyl-D-glucosamine + alpha-D-mannosyl-1,6-(N-acetyl-beta-D-glucosaminyl-1,2-alpha-D-mannosyl-1,3)-beta-D-mannosyl-R = UDP + N-acetyl-beta-D-glucosaminyl-1,2-alpha-D-mannosyl-1,6-(N-acetyl-beta-D-glucosaminyl-1,2-alpha-D-mannosyl-1,3)-beta-D-mannosyl-R.
Identifier: GO:0008455
Synonyms: alpha-1,6-mannosylglycoprotein beta-1,2-N-acetylglucosaminyltransferase activity
Parent terms: is a acetylglucosaminyltransferase activity; is a catalytic activity, acting on a glycoprotein
